# Golgi lumen acidification

Organism: Homo sapiens
Source: Harmonizome dataset GO Biological Process Annotations 2023
Set type: biological process
Association: gene-biological process associations from curated gene annotations
Measurement: association by literature curation

Genes (10):
RNASEK, ATP6V1F, ATP6AP1, ATP6AP2, ATP6V1A, ATP6V1H, ATP6V0A2, ATP6V0C, ATP6V0B, ATP6V1D

Link: http://amigo.geneontology.org/amigo/term/GO_0061795
